Genes with Mutations in Cancer-Associated Evading of Growth Suppressors
Homo sapiens, Enrichr library Elsevier Pathway Collection

Set type: genes taking part in a curated pathway
Resource: http://www.transgene.ru/disease-pathways/

Genes (47):
AMER1, APC, AXIN1, AXIN2, BMI1, CDC73, CDH1, CTNNA1, CTNNA2, CTNNA3, CYLD, FAF1, FLCN, GLI3, GNA11, GNAQ, INPP4B, LATS1, LATS2, MEN1, MOB1A, NF1, NF2, NFKBIA, NFKBIE,
PAWR, PREX2, PTCH1, PTCH2, PTEN, SAV1, SMAD2, SMAD3, SMAD4, ST7L, STK11, SUFU, TEAD4, TGFBR1, TGFBR2, TNFAIP3, TRAF3, TSC1, WT1, WWTR1, XAF1, YAP1
